# response to resveratrol

Organism: Mus musculus
Source: Gene Ontology annotations
Aspect: biological process
Evidence codes: IEA electronic annotation; IMP mutant phenotype

Any process that results in a change in state or activity of a cell or an organism (in terms of movement, secretion, enzyme production, gene expression, etc.) as a result of a resveratrol stimulus.

Genes annotated directly (4):
- G6pc1 (glucose-6-phosphatase catalytic subunit 1): involved in, IEA
- Hspd1 (heat shock protein 1 (chaperonin)): involved in, IEA
- Kcnj11 (potassium inwardly rectifying channel, subfamily J, member 11): acts upstream of or within, IMP PMID:24498880 | involved in, IEA
- Kcnj8 (potassium inwardly-rectifying channel, subfamily J, member 8): acts upstream of or within, IMP PMID:24498880 | involved in, IEA

Further genes annotated to more specific terms (1):
- Sirt1 (sirtuin 1)

Identifier: GO:1904638
Parent terms: is a response to stilbenoid; is a response to oxygen-containing compound
Child terms with annotated genes: cellular response to resveratrol (1)
